# Massive Tremor

Organism: Homo sapiens
Source: Harmonizome dataset DisGeNET Gene-Phenotype Associations
Set type: phenotype
Association: gene-phenotype associations curated from genetic association studies
Measurement: genetic association by data aggregation from genome-wide association and other genetic association studies

Genes (9):
- ACHE (acetylcholinesterase (Yt blood group))
- ADORA2A (adenosine A2a receptor)
- ADRB2 (adrenoceptor beta 2)
- ATP7A (ATPase copper transporting alpha)
- CHRM4 (cholinergic receptor muscarinic 4)
- CYP2D6 (cytochrome P450 family 2 subfamily D member 6 (gene/pseudogene))
- HTR1A (5-hydroxytryptamine receptor 1A)
- SCN8A (sodium voltage-gated channel alpha subunit 8)
- TRH (thyrotropin releasing hormone)

Link: https://www.disgenet.org/browser/0/1/0/C0234375
